Organism: Mus musculus
Source: DIANA-TarBase v9

Targets supported by HITS-CLIP (7):
Tmem79, Tes, Dnmt1, Klf3, Rbms1, Lgals3, BC005537

microRNA: mmu-miR-6999-3p
